collagen type XXVII trimer
Mus musculus, Gene Ontology annotations

A collagen homotrimer of alpha1(XXVII) chains. These trimers form thin, non-striated fibrils. Type XXVII collagen triple helices play a role during the calcification of cartilage and the transition of cartilage to bone.

Identifier: GO:1990325
Parent terms: is a fibrillar collagen trimer
Aspect: cellular component
Evidence codes: IEA electronic annotation; NAS non-traceable author statement; TAS traceable author statement

Genes annotated directly (1):
- Col27a1 (collagen, type XXVII, alpha 1): part of, TAS PMID:21421911; NAS PMID:29853175; IEA
